# NONMMUG023840

Organism: Mus musculus
Source: miEAA, NPInter mature

microRNAs (2):
mmu-miR-135b-5p, mmu-miR-135a-5p
